Organism: Homo sapiens
Source: DisGeNET, curated associations
Class: Neoplastic Process

Associated genes (4):
- MPL (MPL proto-oncogene, thrombopoietin receptor): score 0.90; ORPHANET, UNIPROT; 2 papers
- CALR (calreticulin): score 0.60; GENOMICS_ENGLAND, ORPHANET; 2 papers
- JAK2 (Janus kinase 2): score 0.60; ORPHANET; 0 papers
- TET2 (tet methylcytosine dioxygenase 2): score 0.34; ORPHANET; 2 papers

Disease: Myelofibrosis
UMLS: C0026987
